Gene set: NONUNION IN INDIVIDUALS WITH FRACTURES
Species: Homo sapiens
Database: Enrichr library GWAS Catalog 2025
Set type: genes mapped to variants associated with a trait
Resource: https://www.ebi.ac.uk/gwas

Genes (26):
- TRIP6 (thyroid hormone receptor interactor 6)
- TRIM56 (tripartite motif containing 56)
- SLC12A9 (solute carrier family 12 member 9)
- ASTN2 (astrotactin 2)
- SERPINE1 (serpin family E member 1)
- ZNF511 (zinc finger protein 511)
- ECHS1 (enoyl-CoA hydratase, short chain 1)
- ACAT1 (acetyl-CoA acetyltransferase 1)
- SRRT (serrate, RNA effector molecule)
- UFSP1 (UFM1 specific peptidase 1)
- TACR1 (tachykinin receptor 1)
- TUBGCP2 (tubulin gamma complex component 2)
- AMPD3 (adenosine monophosphate deaminase 3)
- POGLUT3 (protein O-glucosyltransferase 3)
- MUC17 (mucin 17, cell surface associated)
- EXPH5 (exophilin 5)
- PRAP1 (proline rich acidic protein 1)
- CALY (calcyon neuron specific vesicular protein)
- NPAT (nuclear protein, coactivator of histone transcription)
- FUOM (fucose mutarotase)
- ACHE (acetylcholinesterase (Yt blood group))
- RBMS3 (RNA binding motif single stranded interacting protein 3)
- ADAM8 (ADAM metallopeptidase domain 8)
- MUC12 (mucin 12, cell surface associated)
- ATM (ATM serine/threonine kinase)
- MUC3A (mucin 3A, cell surface associated)
